Organism: Candida dubliniensis CD36
Source: Gene Ontology annotations
Aspect: biological process
Evidence codes: IEA electronic annotation

Genes annotated directly (1):
- PTP3 (tyrosine protein phosphatase): acts upstream of or within, IEA

Further genes annotated to more specific terms (7):
- ASC1 (40S ribosomal protein RACK1)
- TDH3 (glyceraldehyde-3-phosphate dehydrogenase (phosphorylating))
- CHK1 (Chk1p)
- SSK1 (mitogen-activated protein kinase kinase kinase)
- PTP2 (tyrosine protein phosphatase)
- CD36_63610 (uncharacterized protein)
- PTC1 (type 2C protein phosphatase)

GO term: regulation of p38MAPK cascade
Any process that modulates the frequency, rate or extent of p38MAPK cascade.
Identifier: GO:1900744
Synonyms: regulation of p38 cascade; regulation of p38 MAPK cascade
Parent terms: is a regulation of MAPK cascade
Regulates: regulates p38MAPK cascade
Child terms with annotated genes: positive regulation of p38MAPK cascade (3); negative regulation of p38MAPK cascade (5)
